regulation of timing of catagen
Rattus norvegicus, Gene Ontology annotations

Any process that modulates the frequency, rate or extent of timing of catagen, the regression phase of the hair cycle.

Identifier: GO:0051794
Parent terms: is a regulation of hair follicle maturation
Regulates: regulates catagen
Child terms with annotated genes: positive regulation of timing of catagen (3); negative regulation of timing of catagen (1)
Aspect: biological process
Evidence codes: ISO sequence orthology; ISS sequence or structural similarity

Genes annotated directly (1):
- Tgfb2 (transforming growth factor, beta 2): involved in, ISS; ISO

Further genes annotated to more specific terms (3):
- Cdh3 (cadherin 3)
- Gal (galanin and GMAP prepropeptide)
- Msx2 (msh homeobox 2)
